Organism: Saccharomyces cerevisiae
Source: YeastEnrichr library GO Cellular Component 2018
Set type: genes annotated to a Gene Ontology cellular component

Genes (21):
CHC1, SEC13, ENT5, SEC31, COP1, SEC21, SAR1, ENT3, SEC28, SEC26, SFB3, CLC1, GRH1, RET2, SEC27, SFB2, SEC24, GLO3, RET3, SEC23, NEL1

Gene list: vesicle coat (GO:0030120)
